cone dystrophy with supernormal rod responses
Danio rerio, Alliance of Genome Resources disease annotations

A cone dystrophy that is characterized by onset in the first or second decade of life of very marked photophobia, myopia, reduced color vision along the red-green axis with relatively preserved tritan discrimination, and central scotomata with peripheral widespread sensitivity loss predominating in the superior visual field and that has material basis in homozygous or compound heterozygous mutation in the KCNV2 gene on chromosome 9p24.

Identifier: DOID:0081022
Synonyms: CDSRR; cone dystrophy with night blindness and supernormal rod responses, KCNV2-related; cone dystrophy with supernormal rod electroretinogram; KCNV2-related condition; KCNV2-RELATED DISORDERS; RCD3B
Parent terms: is a autosomal recessive disease; is a cone dystrophy
Evidence codes: IEA electronic annotation

Associated genes (2):
- kcnv2b (potassium voltage-gated channel modifier subfamily V member 2b): implicated via orthology, IEA based on KCNV2 (Hsa)
- kcnv2a (potassium voltage-gated channel modifier subfamily V member 2a): implicated via orthology, IEA based on KCNV2 (Hsa)
